# chitin binding

Organism: Candida albicans SC5314
Source: Gene Ontology annotations
Aspect: molecular function
Evidence codes: IEA electronic annotation

Binding to chitin, a linear polysaccharide consisting of beta-(1->4)-linked N-acetyl-D-glucosamine residues.

Genes annotated directly (1):
- CHT4 (putative chitinase): enables, IEA

Identifier: GO:0008061
Parent terms: is a carbohydrate derivative binding
